# velo (veloren)

Organism: Drosophila melanogaster
Source: TFLink, small- and large-scale evidence

Targets (30):
ABCD, Atpalpha, bark, CaMKII, CG10165, CG10418, CG12986, CG17454-RA, CG32115, CG5704, CG9332, chn, ci, clu, fbp, GstD9, GstD9-RA, htk, l(3)80Fj, Maf1, MED26, mt:ND4L, ND-AGGG, pan, PlexB,
Rca1, Rdh1, Spf30, Spn28Db, Vps11
